# regulation of cell shape

Organism: Aspergillus nidulans FGSC A4
Source: Gene Ontology annotations
Aspect: biological process
Evidence codes: IBA biological aspect of ancestor; IEA electronic annotation; IMP mutant phenotype

Any process that modulates the surface configuration of a cell.

Genes annotated directly (4):
- bimG: involved in, IEA
- racA (Rho family GTPase racA): involved in, IBA
- teaA (protein teaA): involved in, IBA | acts upstream of or within, IMP PMID:18003978
- teaR (protein teaR): acts upstream of or within, IMP PMID:18003978

Further genes annotated to more specific terms (1):
kin1

Identifier: GO:0008360
Parent terms: is a regulation of cell morphogenesis; is a regulation of biological quality
Child terms with annotated genes: regulation of direction of cell growth (1)
